dauer larval development (GO:0040024)
Caenorhabditis elegans, WormEnrichr library GO Biological Process GeneRIF

Set type: genes linked to the term through PubMed papers that mention both

Genes (36):
aap-1, acox-1.1, age-1, asna-1, che-3, cut-1, daf-12, daf-16, daf-2, daf-4, daf-9, dcap-1, dcap-2, din-1, egl-30, elt-1, hbl-1, hsd-1, hsf-1, ist-1, kpc-1, let-363, let-60, lgg-1, lgg-2,
lin-42, mrp-1, nuo-1, ocr-2, osm-3, pcm-1, rict-1, srbc-64, srbc-66, tax-4, wts-1
